Organism: Homo sapiens
Source: Harmonizome dataset GO Biological Process Annotations
Set type: biological process
Association: gene-biological process associations from curated gene annotations
Measurement: association by literature curation

Genes (11):
ATM, AURKA, AURKB, AURKC, CCNB1, HMGA2, PRKAA1, PRKAA2, RPS6KA4, RPS6KA5, VRK1

Gene list: histone-serine phosphorylation
The modification of histones by addition of a phosphate group to a serine residue. (Gene Ontology, GO_0035404)
Link: http://amigo.geneontology.org/amigo/term/GO:0035404
